Gene list: regulation of fatty acid biosynthetic process (GO:0042304)
Species: Drosophila melanogaster
Database: FlyEnrichr library GO Biological Process GeneRIF
Set type: genes linked to the term through PubMed papers that mention both

Genes (14):
- Gr64f (Gustatory receptor 64f)
- 192347
- rk (rickets)
- Cyp6u1 (Cytochrome P450 6u1)
- Ir25a (Ionotropic receptor 25a)
- TrpA1 (Transient receptor potential cation channel A1)
- p38a (p38a MAP kinase)
- Hsp83 (Heat shock protein 83)
- Ir76b (Ionotropic receptor 76b)
- mod(mdg4) (modifier of mdg4)
- Desat1 (Desaturase 1)
- Cyp6g2 (Cytochrome P450 6g2)
- N (Notch)
- Obp69a (Odorant-binding protein 69a)
